Organism: Homo sapiens
Source: CellMarker 2.0
Tissue: Epithelium
Condition: normal

Marker genes (1):
- CDH11 (cadherin 11): experiment (PMID 34400910)

Cell type: Mesenchymal cell, Epithelium
Cell Ontology: CL:0008019
Papers: Sclerosing Sialadenitis Is Associated With Salivary Gland Hypofunction and a Unique Gene Expression Profile in Sjögren's Syndrome. Frontiers in immunology 2021 (PMID 34400910)
